GOBP_PYRIMIDINE_NUCLEOSIDE_TRIPHOSPHATE_BIOSYNTHETIC_PROCESS
Mus musculus, MSigDB 2026.2.Mm, GO biological process

pyrimidine nucleoside triphosphate biosynthetic process

Exact source: GO:0009148

Members (21):
Cad, Cdadc1, Cmpk1, Cmpk2, Ctps1, Ctps2, Dhodh, Dtymk, Nme1, Nme2, Nme3, Nme4, Nme5, Nme6, Nme7, Nme9, Tbpl1, Tyms, Uck1, Uck2, Umps
